Organism: Homo sapiens
Source: Enrichr library Elsevier Pathway Collection
Set type: genes taking part in a curated pathway
Resource: http://www.transgene.ru/disease-pathways/

Genes (10):
FGF9 NANOS2 SOX9 SRY ALDH1A3 NR5A1 STRA8 CYP26B1 NODAL ALDH1A2

Set: Retinoic Acid Signaling Inhibition in Pre-Puberty Block of Meiosis
